Disease: Juvenile amyotrophic lateral sclerosis
Species: Homo sapiens
Database: DisGeNET, curated associations
UMLS: C3468114
Class: Disease or Syndrome

Associated genes (4):
- ALS2 (alsin Rho guanine nucleotide exchange factor ALS2): score 0.39; ORPHANET; 1 papers
- FUS (FUS DNA/RNA binding protein): score 0.35; ORPHANET; 5 papers
- SIGMAR1 (sigma receptor chaperone 1): score 0.33; ORPHANET; 2 papers
- SPG11 (SPG11 vesicle trafficking associated, spatacsin): score 0.33; ORPHANET; 3 papers
